# Paclitaxel

Organism: Homo sapiens
Source: Enrichr library PhenGenI Association 2021
Set type: genes mapped to variants associated with a trait
Resource: https://www.ncbi.nlm.nih.gov/gap/phegeni

Genes (100):
- ERGIC1 (endoplasmic reticulum-golgi intermediate compartment 1)
- LOC102723507
- LOC101929241
- EPHA4 (EPH receptor A4)
- MLXIP (MLX interacting protein)
- ASB7 (ankyrin repeat and SOCS box containing 7)
- MIR4417
- FLRT2 (fibronectin leucine rich transmembrane protein 2)
- CDH13 (cadherin 13)
- MIR4278 (microRNA 4278)
- AIPL1 (AIP like 1 HSP90 co-chaperone)
- PHF5AP6 (PHF5A pseudogene 6)
- SERPINB12 (serpin family B member 12)
- PFKP (phosphofructokinase, platelet)
- TMEM26 (transmembrane protein 26)
- TRIO (trio Rho guanine nucleotide exchange factor)
- BMPR1AP2 (bone morphogenetic protein receptor type 1A pseudogene 2)
- RPL35P3 (ribosomal protein L35 pseudogene 3)
- RPL36AP35 (ribosomal protein L36a pseudogene 35)
- VWDE (von Willebrand factor D and EGF domains)
- PRDM1 (PR/SET domain 1)
- CAMKMT (calmodulin-lysine N-methyltransferase)
- ZNF254 (zinc finger protein 254)
- RNU4ATAC2P (RNA, U4atac small nuclear 2, pseudogene)
- LIMK2 (LIM domain kinase 2)
- ESRRG (estrogen related receptor gamma)
- ATP5MC1P6 (ATP synthase membrane subunit c locus 1 pseudogene 6)
- RAD17P1 (RAD17 pseudogene 1)
- SLC9A9 (solute carrier family 9 member A9)
- SEZ6L2 (seizure related 6 homolog like 2)
- RNA5SP400 (RNA, 5S ribosomal pseudogene 400)
- CABCOCO1 (ciliary associated calcium binding coiled-coil 1)
- MIR4268 (microRNA 4268)
- DNAH5 (dynein axonemal heavy chain 5)
- LINC00701 (long independently transcribed non-coding RNA 701)
- SC5D (sterol-C5-desaturase)
- MPHOSPH6 (M-phase phosphoprotein 6)
- TMPRSS2 (transmembrane serine protease 2)
- MIR548AP (microRNA 548ap)
- RAD1P1 (RAD1 pseudogene 1)
- MIR3169 (microRNA 3169)
- GPC5 (glypican 5)
- AGMO (alkylglycerol monooxygenase)
- KRT8P37 (keratin 8 pseudogene 37)
- RPL36AP45 (ribosomal protein L36a pseudogene 45)
- CD9 (CD9 molecule)
- GTF3AP5 (general transcription factor IIIA pseudogene 5)
- LRRC8B (leucine rich repeat containing 8 VRAC subunit B)
- GALC (galactosylceramidase)
- SLC25A1P5 (solute carrier family 25 member 1 pseudogene 5)
- HNRNPA1P47 (heterogeneous nuclear ribonucleoprotein A1 pseudogene 47)
- TIAL1 (TIA1 cytotoxic granule associated RNA binding protein like 1)
- MIR3916 (microRNA 3916)
- ADAMTS18 (ADAM metallopeptidase with thrombospondin type 1 motif 18)
- PRDM15 (PR/SET domain 15)
- ZNF731P (zinc finger protein 731, pseudogene)
- RXRA (retinoid X receptor alpha)
- PPCDC (phosphopantothenoylcysteine decarboxylase)
- RPS10P14 (ribosomal protein S10 pseudogene 14)
- ADRA1B (adrenoceptor alpha 1B)
- DPH6-DT (DPH6 divergent transcript)
- MIR4689 (microRNA 4689)
- LINC00708 (long independently transcribed non-coding RNA 708)
- SIT1 (signaling threshold regulating transmembrane adaptor 1)
- PCDH20 (protocadherin 20)
- PSD3 (pleckstrin and Sec7 domain containing 3)
- MATN2 (matrilin 2)
- AHCYP5 (adenosylhomocysteinase pseudogene 5)
- ME3 (malic enzyme 3)
- TMEM131L (transmembrane 131 like)
- RNU6ATAC (RNA, U6atac small nuclear)
- RPL36P14 (ribosomal protein L36 pseudogene 14)
- TENT4A (terminal nucleotidyltransferase 4A)
- LINC00111 (long independently transcribed non-coding RNA 111)
- BABAM2 (BRISC and BRCA1 A complex member 2)
- AHR (aryl hydrocarbon receptor)
- HSPA8P4 (heat shock protein family A (Hsp70) member 8 pseudogene 4)
- GAS7 (growth arrest specific 7)
- GPR141 (G protein-coupled receptor 141)
- LINC00906 (long independently transcribed non-coding RNA 906)
- SNORD138 (small nucleolar RNA, C/D box 138)
- BOD1L1 (biorientation of chromosomes in cell division 1 like 1)
- PYY (peptide YY)
- IMPG1 (interphotoreceptor matrix proteoglycan 1)
- TSPAN15 (tetraspanin 15)
- ZNF462 (zinc finger protein 462)
- HTR1B (5-hydroxytryptamine receptor 1B)
- RNU7-53P (RNA, U7 small nuclear 53 pseudogene)
- KAZN (kazrin, periplakin interacting protein)
- RPL10AP9 (ribosomal protein L10a pseudogene 9)
- FGF13 (fibroblast growth factor 13)
- NAT2 (N-acetyltransferase 2)
- GOT2P1 (GOT2 pseudogene 1)
- RPSAP20 (ribosomal protein SA pseudogene 20)
- TMEM132C (transmembrane protein 132C)
- FGD6 (FYVE, RhoGEF and PH domain containing 6)
- MND1 (meiotic nuclear divisions 1)
- RPS16P2 (ribosomal protein S16 pseudogene 2)
- ARHGAP44 (Rho GTPase activating protein 44)
- LAPTM4A (lysosomal protein transmembrane 4 alpha)
